Organism: Homo sapiens
Source: Probes & Drugs

Targets (5):
- AMPC: biochemical pActivity 4.3
- CYP1A2 (cytochrome P450 family 1 subfamily A member 2): biochemical pActivity 5.75
- CYP2C19 (cytochrome P450 family 2 subfamily C member 19): biochemical pActivity 5.05
- CYP2C9 (cytochrome P450 family 2 subfamily C member 9): biochemical pActivity 5.0
- CYP2D6 (cytochrome P450 family 2 subfamily D member 6 (gene/pseudogene)): biochemical pActivity 4.95

Compound: PD227602
